metal ion transport
Homo sapiens, Harmonizome dataset GO Biological Process Annotations 2023

The directed movement of metal ions, any metal ion with an electric charge, into, out of or within a cell, or between cells, by means of some agent such as a transporter or pore. (Gene Ontology, GO_0030001)

Link: http://amigo.geneontology.org/amigo/term/GO_0030001
Set type: biological process
Association: gene-biological process associations from curated gene annotations
Measurement: association by literature curation

Genes (172):
ABCC8, AQP1, ASIC1, ATP1A2, ATP1A4, ATP2A1, ATP2A3, ATP2B2, ATP2C1, CACNA1D, CACNA1S, CACNA2D1, CACNB3, CACNG3, CACNG6, CACNG7, CACNG8, CALCRL, CAMK2A, CATSPER1, CATSPER3, CATSPER4, CAV1, CCL3, CCL5,
CCL8, CCR1, CCR5, CDH23, CHP1, CHRNA4, CHRNA7, CHRNB2, CLDN16, CLU, CNNM4, CSN2, CYP27B1, FGF13, FYN, GRIN3A, ITPR1, KCNA1, KCNA10, KCNA2, KCNA3, KCNA4, KCNA5, KCNA6, KCNAB1,
KCNAB3, KCNB2, KCNC1, KCNC4, KCND3, KCNF1, KCNG1, KCNG2, KCNH1, KCNH3, KCNH4, KCNIP2, KCNJ10, KCNJ12, KCNJ13, KCNJ15, KCNJ16, KCNJ2, KCNJ3, KCNJ4, KCNJ5, KCNJ6, KCNJ8, KCNK1, KCNK16,
KCNK17, KCNK18, KCNK3, KCNK4, KCNK5, KCNK6, KCNK7, KCNK9, KCNMA1, KCNMB1, KCNMB2, KCNMB3, KCNMB4, KCNN1, KCNN2, KCNN4, KCNQ4, KCNS1, KCNS2, KCNS3, KCNV1, LRP2, MAGT1, MMGT1, NDFIP1,
NDFIP2, NDUFA9, NIPA1, NIPAL1, NIPAL2, NIPAL3, NIPAL4, NMUR1, NMUR2, PANX1, PKD1, PKD2, PLIN4, PSEN1, PSEN2, RAMP1, RAMP2, RAMP3, RYR1, RYR2, RYR3, SCN11A, SCN1A, SCN2A, SCN3A,
SCN3B, SCN4A, SCN4B, SCN5A, SCN7A, SCN8A, SCN9A, SCNN1B, SCNN1D, SCNN1G, SELENOK, SGK1, SLC11A1, SLC11A2, SLC12A3, SLC17A3, SLC17A4, SLC17A7, SLC23A2, SLC24A1, SLC34A1, SLC34A3, SLC38A7, SLC3A2, SLC41A1,
SLC41A2, SLC4A11, SLC4A4, SLC5A1, SLC5A12, SLC5A2, SLC5A4, SLC5A5, SLC5A6, SLC5A8, SLC9B2, SLN, TPT1, TRPC1, TRPC3, TRPC4, TRPC5, TRPM7, TRPV4, TRPV5, TRPV6, TUSC3
